# PD007401

Organism: Homo sapiens
Source: Probes & Drugs

Targets (6):
- F2 (coagulation factor II, thrombin): biochemical pActivity 6.03
- NGFG: biochemical pActivity 7.4
- PLAT (plasminogen activator, tissue type): biochemical pActivity 6.17
- PLAU (plasminogen activator, urokinase): biochemical pActivity 9.21
- PLG (plasminogen): biochemical pActivity 6.82
- PRSS1 (serine protease 1): biochemical pActivity 7.7
